# positive regulation of calcium ion import across plasma membrane (GO:1905665)

Organism: Rattus norvegicus
Source: miEAA, GO Annotations indirect mature

microRNAs (1):
rno-miR-30e-5p
